Organism: Homo sapiens
Source: Gene Ontology annotations
Aspect: biological process
Evidence codes: IBA biological aspect of ancestor; IDA direct assay; IEA electronic annotation; IMP mutant phenotype; ISS sequence or structural similarity; TAS traceable author statement

Genes annotated directly (13):
- KCNJ2 (potassium inwardly rectifying channel subfamily J member 2): involved in, TAS PMID:20086079
- ATP1A2 (ATPase Na+/K+ transporting subunit alpha 2): involved in, IDA PMID:10636900; IMP PMID:23954377; IBA
- KCNJ13 (potassium inwardly rectifying channel subfamily J member 13): involved in, IDA PMID:18179896
- KCTD7 (potassium channel tetramerization domain containing 7): involved in, IEA
- ATP1B2 (ATPase Na+/K+ transporting subunit beta 2): involved in, IDA PMID:10636900; IDA PMID:19542013; IBA
- ATP1B1 (ATPase Na+/K+ transporting subunit beta 1): involved in, IDA PMID:10636900; IDA PMID:19542013; IBA; ISS
- ATP1A1 (ATPase Na+/K+ transporting subunit alpha 1): involved in, IDA PMID:10636900; IDA PMID:19542013; IBA; ISS; 1 more
- YWHAE (tyrosine 3-monooxygenase/tryptophan 5-monooxygenase activation protein epsilon): involved in, IDA PMID:22797923
- KCNMA1 (potassium calcium-activated channel subfamily M alpha 1): involved in, IDA PMID:11245614
- ATP1B3 (ATPase Na+/K+ transporting subunit beta 3): involved in, IDA PMID:10636900; IDA PMID:19542013; IBA
- SLC12A2 (solute carrier family 12 member 2): acts upstream of or within, ISS (occurs in astrocyte of the cerebral cortex; occurs in cerebral cortex)
- ATP1A3 (ATPase Na+/K+ transporting subunit alpha 3): involved in, IDA PMID:10636900; IBA; IEA
- PRKACA (protein kinase cAMP-activated catalytic subunit alpha): involved in, IDA PMID:22797923

Genes annotated directly: involved in, ISS (6):
FXYD3, FXYD4, FXYD7, FXYD6, FXYD1, FXYD5

Genes annotated directly: involved in, IBA (4):
ATP4A, ATP12A, ATP4B, ATP1A4

Complexes and other annotated entities (7):
- Inward rectifier potassium channel 13 complex: involved in, IDA PMID:18179896
- Sodium:potassium-exchanging ATPase complex, FXYD1 variant: involved in, ISS
- Sodium:potassium-exchanging ATPase complex, FXYD3 variant: involved in, ISS
- Sodium:potassium-exchanging ATPase complex, FXYD4 variant: involved in, ISS
- Sodium:potassium-exchanging ATPase complex, FXYD5 variant: involved in, ISS
- Sodium:potassium-exchanging ATPase complex, FXYD6 variant: involved in, ISS
- Sodium:potassium-exchanging ATPase complex, FXYD7 variant: involved in, ISS

GO term: intracellular potassium ion homeostasis
A homeostatic process involved in the maintenance of a steady state level of potassium ions within a cell.
Identifier: GO:0030007
Synonyms: cellular potassium ion homeostasis
Parent terms: is a intracellular monoatomic cation homeostasis; is a potassium ion homeostasis
